# dihydroorotase activity

Organism: Homo sapiens
Source: Gene Ontology annotations
Aspect: molecular function
Evidence codes: IBA biological aspect of ancestor; IDA direct assay; IEA electronic annotation; ISS sequence or structural similarity

Catalysis of the reaction: (S)-dihydroorotate + H2O = N-carbamoyl-L-aspartate + H+.

Genes annotated directly (1):
- CAD (carbamoyl-phosphate synthetase 2, aspartate transcarbamylase, and dihydroorotase): enables, IDA PMID:24332717; IEA; ISS; IBA

Identifier: GO:0004151
Parent terms: is a hydrolase activity, acting on carbon-nitrogen (but not peptide) bonds, in cyclic amides
